microRNA set: NDUFC2-KCTD14
Species: Homo sapiens
Database: miEAA, miRTarBase mature

microRNAs (22):
hsa-miR-376a-5p hsa-miR-3149 hsa-miR-27a-3p hsa-miR-128-3p hsa-miR-5189-3p hsa-miR-1266-3p hsa-miR-1227-3p hsa-miR-4326 hsa-miR-4777-5p hsa-miR-675-3p hsa-miR-7152-5p hsa-miR-144-3p hsa-miR-643 hsa-miR-216a-3p hsa-miR-513a-5p hsa-miR-3681-3p hsa-miR-567 hsa-miR-2115-3p hsa-miR-6889-3p hsa-miR-297 hsa-miR-551b-5p hsa-miR-27b-3p
